# PIP(16:1(9Z)/18:0)

Organism: Homo sapiens
Source: Harmonizome dataset HMDB Metabolites of Enzymes
Set type: metabolite
Association: protein-metabolite associations by manual literature curation
Measurement: association by literature curation

Genes (80):
PLSCR5, PREX1, PLCB4, PLCB1, PIGC, PLSCR4, PLSCR3, CAVIN2, PITPNM1, PLCB3, ATP8B2, PIGB, ATP11B, ATP10B, PLSCR2, PIK3CG, PLCD3, PTDSS1, ATP11A, PIGS, PIGO, PLCD4, PIGZ, PIK3CA, PIGV,
PITPNM3, PIGQ, INPP5D, ATP8B1, ATP8A2, ASAP1, PIK3CB, PIGN, PLEKHA8, PIK3C3, PTEN, PIGW, PLCH1, TPTE2, PITPNM2, PIGL, PISD, PIGM, ATP10D, PIGF, ATP11C, PIGY, PIP4P1, ATP9A, ATP8A1,
PLCH2, PLTP, INPPL1, PLCD1, ACAP1, PIGT, PIGG, PLCG1, PITPNA, PLCXD3, PLA1A, PTDSS2, PIGA, PIGH, PLCG2, PIGU, PIP4P2, ATP8B3, PIGX, PLSCR1, PLCB2, ATP10A, PITPNC1, ATP8B4, PLCXD2,
PLCZ1, PLCXD1, PIK3CD, PITPNB, PLCE1

Link: http://www.hmdb.ca/metabolites/HMDB09940
